Organism: Homo sapiens
Source: Harmonizome dataset WikiPathways Pathways 2024
Set type: pathway
Association: protein-pathway associations from curated pathways
Measurement: association by literature curation

Genes (46):
- VEGFC (vascular endothelial growth factor C)
- LGALS1 (galectin 1)
- TNFRSF9 (TNF receptor superfamily member 9)
- TGFB3 (transforming growth factor beta 3)
- ICOS (inducible T cell costimulator)
- IDO1 (indoleamine 2,3-dioxygenase 1)
- CXCL12 (C-X-C motif chemokine ligand 12)
- HAVCR2 (hepatitis A virus cellular receptor 2)
- CD226 (CD226 molecule)
- FAS (Fas cell surface death receptor)
- CD274 (CD274 molecule)
- CCL22 (C-C motif chemokine ligand 22)
- PDCD1LG2 (programmed cell death 1 ligand 2)
- PGF (placental growth factor)
- CD86 (CD86 molecule)
- ENTPD1 (ectonucleoside triphosphate diphosphohydrolase 1)
- TNFSF9 (TNF superfamily member 9)
- TNFSF4 (TNF superfamily member 4)
- IL6 (interleukin 6)
- B2M (beta-2-microglobulin)
- CD40 (CD40 molecule)
- CTLA4 (cytotoxic T-lymphocyte associated protein 4)
- CCL17 (C-C motif chemokine ligand 17)
- HLA-A (major histocompatibility complex, class I, A)
- CD40LG (CD40 ligand)
- LGALS3 (galectin 3)
- TNFRSF4 (TNF receptor superfamily member 4)
- TIGIT (T cell immunoreceptor with Ig and ITIM domains)
- IL10 (interleukin 10)
- CD28 (CD28 molecule)
- TGFB1 (transforming growth factor beta 1)
- VEGFD (vascular endothelial growth factor D)
- PDCD1 (programmed cell death 1)
- PVR (PVR cell adhesion molecule)
- VTCN1 (V-set domain containing T cell activation inhibitor 1)
- VEGFB (vascular endothelial growth factor B)
- TGFB2 (transforming growth factor beta 2)
- CD276 (CD276 molecule)
- FAP (fibroblast activation protein alpha)
- FASLG (Fas ligand)
- LGALS9 (galectin 9)
- NT5E (5'-nucleotidase ecto)
- ARG1 (arginase 1)
- VEGFA (vascular endothelial growth factor A)
- VSIR (V-set immunoregulatory receptor)
- CD80 (CD80 molecule)

Gene set: T cell modulation in pancreatic cancer
Link: https://www.wikipathways.org/pathways/WP5078.html
